EFR3B
Homo sapiens, miEAA, miRTarBase mature

microRNAs (4):
hsa-miR-652-5p, hsa-miR-33a-3p, hsa-miR-22-3p, hsa-miR-409-3p
